alpha-mannosidase activity
Schizosaccharomyces pombe, Gene Ontology annotations

Catalysis of the hydrolysis of terminal, non-reducing alpha-D-mannose residues in alpha-D-mannosides.

Identifier: GO:0004559
Parent terms: is a mannosidase activity
Child terms with annotated genes: mannan endo-1,6-alpha-mannosidase activity (4); mannosyl-oligosaccharide mannosidase activity (2)
Aspect: molecular function
Evidence codes: IBA biological aspect of ancestor; IEA electronic annotation; ISM sequence model

Genes annotated directly (3):
- ams1 (alpha-mannosidase): enables, IEA; IBA
- mns1 (mannosyl-oligosaccharide 1,2-alpha-mannosidase): enables, IEA
- mug157 (protein mug157): enables, ISM

Further genes annotated to more specific terms (4):
dfg501, mug191, dcw1, dfg502
